Organism: Homo sapiens
Source: miEAA, NPInter mature

microRNAs (10):
- hsa-miR-143-3p
- hsa-miR-185-3p
- hsa-miR-326
- hsa-miR-330-3p
- hsa-miR-3529-5p
- hsa-miR-379-3p
- hsa-miR-4306
- hsa-miR-4644
- hsa-miR-4770
- hsa-miR-6088

microRNA set: NONHSAG051404
